Transcription factor: MAZ (MYC associated zinc finger protein)
Species: Homo sapiens
Database: ChEA3 tissue library, cervix
Content: genes co-expressed with the factor in samples of this tissue

Co-expressed genes (300):
SLC25A1P5, SPNS1, CTDNEP1, DEXI, ZSWIM9, ZNF593, POLDIP2, MRPS2, SORBS3, MANEAL, AC012314.1, AC012314.2, AC012314.3, AC012314.4, AC012314.5, AC012314.6, ARL6IP4, NME2, TGFBR3L, GFER, JMJD8, RITA1, MYG1, PRPF31, NOP53,
PCBP4, GAL3ST2, LMNTD2, RAB1B, FADD, STUB1, SKOR1, RNF26, RBAK-RBAKDN, VPS51, AK1, ZBED3, ZNF710, TEX14BP, CARHSP1, GPS2, PPP1R9B, GLIS2, ZNF205, NAA60, HOXA7, HSD11B2, NOB1, KRT8P33, SORD,
IMP3, ZBTB45, DNAJC4, FURIN, BMP8A, PHB1, SUV39H1, RP13-608F4.5, EHMT2, SIX5, SHISA5, YPEL3, NUDT14, RCC1L, THAP3, MYL6B, E2F4, OVCA2, ALG1L9P, INPP5A, ZNF316, NUCB1, RIPOR1, FKBP4, GRAMD1A,
SULT1A2, AMPD2, COX8A, BAHD1, PINK1, ALDH3B1, RP11-274B21.3, CFAP410, H1-10, RP11-551L14.8, NEU4, ORAI3, ZBTB46, RBM38, FN3KRP, HOXB7, FAM86B2, HOXA11, RPL13P12, HMGB3P20, NRN1L, LIAT1, PRR12, CDK3, KLC2,
BET1L, HOXA6, RNF126, SYNM, RP11-10K17.3, RPL13A, PARP16, RP11-51F16.9, CTD-2574D22.6, PCBP1, COQ9, RPL13AP25, SPDYE12, ISL1, RPL18, RP11-723O4.3, CTD-2575K13.6, PELO, FTCD, RPL23AP42, CTC-471F3.5, MTX1, NDUFV2P1, RAB3A, DHRS4,
CICP16, NR2F6, GCOM1, CFAP20, LGI4, MT1DP, CTC-459F4.6, EEF2KMT, EOLA2, BCL7C, TOMM40, RP11-250H24.2, RP11-195F19.5, TEN1, EMC9, PA2G4, CDIPTOSP, DDN, ATF7, SMPDL3B, RP11-134G8.6, HCG4P7, SLC22A31, PLP1, ST7,
RP11-456N14.6, CCDC86, HLA-H, MC1R, KRT8P47, ARHGEF19, C1QTNF3-AMACR, PAGR1, RIOX1, TMEM139, HOXA10, MLEC, WDTC1, PFN1, SLC12A5, HOXD3, OS9, CBR1, EOLA1, CDRT15P1, RP11-403F21.4, ZNRF2P1, LMAN1L, TMEM109, DLGAP4,
SVIL2P, KDM8, CYP4F12, RP11-141C7.5, MAGEB17, ANTXRL, RNF166, KRT8P46, CTD-2021A8.3, AGAP2, RP11-392E22.5, IFNWP19, MBLAC1, TUBA8, CCNQ, RP11-55J15.2, PAX9, PYY, SELENON, CYP4F35P, IGSF5, ZP3RP, FKBP8, LA16C-60H5.7, AP000347.4,
VPS52, C16orf46, TEKT4, CHRM1, OR8T1P, ILK, UNC119B, CCL21, DFFBP1, VIPR2, KCNE2, RP4-777O23.3, FSTL5, RP11-464D20.2, XXBAC-BPG181B23.6, PRDM11, CPLX3, KCTD21, C1QTNF9B, HLA-K, SERPINH1, FAM86C1P, BRD3OS, TEKT4P2, SERGEF,
TBC1D14, AC027682.1, SI, RP11-894J14.5, NOL12, ENG, CCDC33, LRRC37A6P, LGALS9B, U47924.6, CHSY3, SLC9A3, BTNL10P, MICD, C3orf80, ADAM21, ESRRAP2, HEBP1, ENDOG, SLC39A12, CD177, BEND3P3, PYY2, CERS2, CD101,
RP3-465N24.5, AC010646.3, ZNF57, MARCHF8, RP11-335G20.7, AGAP12P, CICP4, RUSC1, ALDH3A1, CSPG4P13, DDX19B, FBXL19, ALX3, ST6GALNAC6, GPR146, GDPD3, LA16C-306E5.2, ENPP7P8, NUTF2P2, RP11-23J9.6, ZNF275, NBEAP3, RP1-302G2.5, C6orf47, CLEC3B,
HSPBP1, RPTN, SORD2P, IMPDH1, KRTAP5-2, MRPL36, NUPR2, NRG2, PPIEL, ANKRD20A9P, CTD-2116N17.1, RP11-763B22.3, PDXDC1, AP003419.11, LBX2, RP11-343C2.9, GOLGA2P8, FOXC1, RP11-119F19.4, RBFA, SIGLEC16, PTCHD3P1, HNRNPCP7, KCNK4, SPNS3
